Organism: Escherichia coli K-12
Source: Gene Ontology annotations
Aspect: biological process
Evidence codes: IBA biological aspect of ancestor; IDA direct assay; IEA electronic annotation

Genes annotated directly (1):
- alaS (alanine--tRNA ligase/DNA-binding transcriptional repressor): acts upstream of or within, IDA PMID:7005211 | involved in, IEA; IBA

GO term: alanyl-tRNA aminoacylation
The process of coupling alanine to alanyl-tRNA, catalyzed by alanyl-tRNA synthetase. The alanyl-tRNA synthetase is a class-II synthetases. The activated amino acid is transferred to the 3'-OH group of an alanine accetping tRNA.
Identifier: GO:0006419
Parent terms: is a tRNA aminoacylation for protein translation
